Organism: Homo sapiens
Source: CellMarker 2.0
Tissue: Breast
Condition: Triple-negative breast cancer

Marker genes (2):
- ALDH1A3 (aldehyde dehydrogenase 1 family member A3): experiment (PMID 32257051)
- ALDH1A1 (aldehyde dehydrogenase 1 family member A1): experiment (PMID 32257051)

Cell type: Epithelial-mesenchymal transition cancer stem cell, Breast, Triple-negative breast cancer
Papers: Cellular, transcriptomic and isoform heterogeneity of breast cancer cell line revealed by full-length single-cell RNA sequencing. Computational and structural biotechnology journal 2020 (PMID 32257051)
